# TOPORS (TOP1 binding arginine/serine rich protein, E3 ubiquitin ligase)

Organism: Homo sapiens
Source: ChEA3 tissue library, prostate
Content: genes co-expressed with the factor in samples of this tissue

Co-expressed genes (300):
SDAD1, NAA15, POLR1F, CCDC59, DDX46, BCLAF1, TMA16, RIOK1, SMC3, KRR1, ZNF830, CWC27, BAG5, FIP1L1, PPIL4, BRAP, METAP2, DNAJC21, DNAJC25, SRP72, RBMX2, ENOX2, SNW1, CCDC25, CTCF,
RPF2, BAZ1B, TGS1, TDG, COIL, SLU7, ING3, EXOSC9, TENT4B, MBD4, SNRNP48, ESF1, NOL8, GGNBP2, CWC22, HMGXB4, NKAPD1, REST, CRK, FBXO33, RPL17-C18orf32, GTF2F2, PHF20, PRPF40A, NAA35,
UTP14A, RSRC1, NSA2, KIF2A, MED31, HSDL2, CWF19L2, STAG3L4, TERF2IP, ETF1, FRG1FP, CTR9, FRG1, BAZ1A, WBP4, APOOL, GCC1, THOC2, KBTBD6, NUCLEOLIN, HMGN1P38, PHAX, PSMD7, ARL13B, QRSL1,
MTDH, KLHL8, GOPC, ING2, CDADC1, DDX52, RPS26, AIMP1, ZNF600, RP11-449H3.3, SLTM, FRG1EP, TTF1, FAHD1, ARL14EP, ANAPC7, DNM1L, KRIT1, AL592183.1, SRPK2, FRG1CP, CCDC174, ZBTB11, DBIL5P, PIGX,
CCDC34, SBNO1, PIGM, MTND6P4, AGGF1, DRG1, SPTY2D1, HMGB1P5, ZCRB1, CHM, RARS1, PAICSP1, PPP2R2A, HADHA, ATF1, GPATCH1, PHIP, EIF2S2P4, ST13P2, ISY1, BP-2189O9.2, NDUFAF2, SURF2, KIF21A, SLC25A17,
CENPK, PPIG, SUPT4H1, MMAB, SREK1IP1, KIF3A, SMU1, LARP1B, MFAP1, SRP19, CEBPZ, TYW2, RAB3GAP2, IDH3A, ARID4B, DHRS7B, ATG12, EIF5B, AC009950.1, YWHAEP1, CHRNE, RBM41, ZNF257, GINS2, SMIM10L1,
BEX5, RDX, BCDIN3D, GAGE1, GTF2H3, RP4-785G19.2, SRD5A3, MESD, CSNK1G3, RP11-64B16.2, AHCTF1, PBRM1, RPL5P9, RMND1, TXNL1, MPHOSPH10, HMGCR, ABRAXAS2, RP11-542C16.2, HOXC9, RPL12P42, MTRF1L, LRRCC1, FAM133DP, PURA,
PTPN11, ANKRD19P, TMEM223, GTPBP8, LIPT2, UTP23, RP11-315D16.2, CTC-484M2.1, ZC3H15, RP11-130L8.3, ORMDL2, IFT74, PEX7, RP11-10G12.2, PUS3, TIMM8B, ABCB7, VPS4B, OGFOD1, RPL23AP57, NDUFA6, CTU1, TIMM22, PTMAP1, ST13P15,
LYAR, OARD1, LIN7B, MIEN1, RP11-692M12.5, SRPK2P1, RSBN1L, UBE2V1, C17orf67, TCEAL8, HMGB1P1, LACTB, PTGDR2, CDC40, APPL1, SH2D4A, NR2C2AP, RPA3, DND1, MEA1, MRGBP, ZCCHC7, GS1-309P15.4, RP11-48B14.1, MRPL1,
ZNF654, USP27X, TRIM24, ZBED5, ZNF468, OR8B6P, RP11-345J4.5, MNS1, RP11-290O12.1, COPS6, CAAP1, SEC63, DARS1, CDC37L1, YBX1P1, SPDYE7P, EEA1, METRN, RP11-734E19.1, HDDC2, SH2D7, ZNF92, RP11-983G14.3, DNAJC1, IWS1,
RPL12P12, FOXH1, TAX1BP1, BRD7P2, RPL38, UBE3A, MPV17L2, RPSAP75, TREX2, LSG1, RPL13A, RPL13AP6, DEGS2, CCDC112, RPAP3, TBCAP3, EIF2S2, C1orf35, TM7SF2, DGCR6, RFC1, ACOT13, RPS8P10, PDCD2, TSNAX,
DALRD3, NAP1L1P3, ZNF658, FIBP, CRNKL1, SMDT1, SP4, RBM18, GGTA2P, ARHGAP19-SLIT1, RSPH9, USP16, EAPP, GSK3B, SUN3, AC091492.2, AIPL1, ACBD5, CEP152, DNASE2, BRICD5, CCDC107, SFMBT1, NUP54, RPL12P27
